Phenotype: cardioblast cell fate specification
Species: Danio rerio
Database: ZFIN single-gene phenotypes, by affected structure or process
Description: The process in which a cell becomes capable of differentiating autonomously into a cardioblast cell in an environment that is neutral with respect to the developmental pathway; upon specification, the cell fate can be reversed. A cardioblast is a cardiac precursor cell. It is a cell that has been committed to a cardiac fate, but will undergo more cell division rather than terminally differentiating.
Identifier: GO:0042685
Parent terms: is a cardiac cell fate specification; part of cardioblast cell fate commitment
Aspect: biological process

Genes whose perturbation gives this phenotype (1):
- tmem88a (transmembrane protein 88 a): (decreased process quality) WT + MO3-tmem88a + MO4-tmem88a ZDB-PUB-130816-37
